leaf formation
Arabidopsis thaliana, Gene Ontology annotations

The process that gives rise to a leaf. This process pertains to the initial formation of a structure from unspecified parts.

Identifier: GO:0010338
Parent terms: is a plant organ development; is a plant organ formation; part of leaf morphogenesis
Aspect: biological process
Evidence codes: IGI genetic interaction; IMP mutant phenotype

Genes annotated directly (2):
- AS1 (myb-like HTH transcriptional regulator family protein): acts upstream of or within, IGI with PIN1 PMID:16971475
- CYP71 (cyclophilin71): acts upstream of or within, IMP PMID:17704213
